Gene set: Bone morphogenic protein signaling and regulation
Species: Homo sapiens
Database: Harmonizome dataset WikiPathways Pathways 2024
Link: https://www.wikipathways.org/pathways/WP1425.html
Set type: pathway
Association: protein-pathway associations from curated pathways
Measurement: association by literature curation

Genes (12):
- BMP2 (bone morphogenetic protein 2)
- SMAD1 (SMAD family member 1)
- TOB1 (transducer of ERBB2, 1)
- TOB2 (transducer of ERBB2, 2)
- SMAD6 (SMAD family member 6)
- BMPR2 (bone morphogenetic protein receptor type 2)
- NOG (noggin)
- BMPR1B (bone morphogenetic protein receptor type 1B)
- BMPR1A (bone morphogenetic protein receptor type 1A)
- SMAD4 (SMAD family member 4)
- RUNX2 (RUNX family transcription factor 2)
- SMURF1 (SMAD specific E3 ubiquitin protein ligase 1)
